Transcription factor: ZNF136 (zinc finger protein 136)
Species: Homo sapiens
Database: ChEA3 tissue library, pancreas
Content: genes co-expressed with the factor in samples of this tissue

Co-expressed genes (300):
ZNF570, RO60, PRMT9, HFM1, DYNLT3, ZNF140, DCP1A, RSBN1, NMNAT3, RBM11, ICA1L, STXBP5L, BTBD8, FAM204A, SPATA7, AGBL3, PRXL2C, ZNF451, EPC1, NIM1K, USP16, ZNF35, AL022397.1, IFT57, STX17,
GNPDA2, RCHY1, PNPLA8, VWC2L, DNAJB14, PPP1R2, CGRRF1, C2orf15, CTD-2666L21.1, MCPH1, CIBAR1, ZNF876P, LRRC9, MOAP1, PTBP2, ZNF625, PEX2, ANKRD49, C9orf72, ZNF502, CCDC181, ZNF350, GDAP2, ZNF483, ZFAND4,
ANKRD42, ZNF555, CRBN, HAPSTR1, ATP6V1H, RGS22, ZNF10, SDE2, CATSPERE, RAB33B, ZNF596, CDC37L1, FBXO36, METTL14, RAB30, RWDD2A, CEP85L, TADA1, NEK10, SNTG2, KICS2, HAUS3, IFT88, FAM13C, ZNF24,
ZNF100, ELF2, PLEKHA3, STX12, ZNF433, GRM8, PITHD1, SNIP1, SLU7, SAMD8, LIN7C, ZBTB43, ZNF418, PCDH17, TMEM196, CCNC, ZNF254, ZC2HC1C, RLF, ZNF624, LRRC49, ZNF329, RPS6KA6, GPBP1, FBXO33,
TMF1, ISCA1, ZNF134, MATCAP2, DNAL1, CPEB3, RNF180, ANKS1B, YIPF7, YAF2, ING3, ZNF644, PALS2, MTRF1L, BCLAF1, ECT2L, CCDC196, TULP4, CFAP210, ZNF90P1, POLK, ANAPC10, EAF1, ZNF394, CDH20,
SCG5, ABHD13, FAM171B, LCA5L, DYNC1I1, AC000367.1, AARD, RUFY3, COQ10B, HSF2, RP5-937E21.8, SBDS, ZNF25, ZNF420, ZNG1C, USP45, PPHLN1, RASGEF1B, LRP2BP, SRFBP1, BLTP3B, LRRC37A15P, SLC35G2, UBE2D3, PPP3CC,
MSANTD4, ZNF823, VDAC1P8, FAM110B, SNTG1, EPM2A, RP11-545M17.2, ZNF606, CIART, RGPD6, RP11-80H18.3, NRBF2, ZNF197, ZFP37, DNAH7, ZBTB10, BCAS2, ZNF14, RBM48, TOPORS, ZNF836, AC005281.1, USP27X, ULK4, ZNF652,
TOGARAM1, KANSL2, LZTFL1, SP4, RANBP6, CARF, ARMC2, ZNF776, RAMAC, CYLD, SLC25A14, KCTD6, RP1-131F15.2, C9orf78, TRIM23, TCP11X2, SAMD3, RP11-50D9.4, NDUFAF5, ZNF268, RIMS2, METTL9, AC005176.1, SYT14, DNAH12,
RP11-1070B7.3, CCDC62, SYCP1, TENT5A, CISD2, TSNAX, KBTBD6, ERCC4, ZNF778, THAP9, ZNF573, RORA, FBXL13, ASAH2B, METTL25, NKIRAS1, GRIK2, TAF11, RPL7P52, SAR1B, ACMSD, ZNF554, FGF12, RPL35AP12, CAP2P1,
GDAP1, PRPF18, SECISBP2L, RAB6C-AS1, FFAR2, ZNF639, ZNF484, SLC71A1, RP11-193I22.2, LINS1, AGTPBP1, MYNN, C1GALT1, NPM1P37, GYG1, SLC35F4, PIAS2, JAKMIP2, UBE3A, CTD-2384B9.1, BLOC1S2, FOXP1, BRAP, KLHL24, ZNF658,
NIPA2P4, ZNF286B, ZNF396, TDRD9, GPALPP1, HDX, RP11-154D9.1, PLEKHF2, ZNF460, SNX2, UBE2W, H3C1, USP15, WTAP, KIAA0825, RP11-1084J3.3, ARID5B, RBMXL1, RP11-397P13.6, ZNF439, RRAGB, ZNF709, ANKRA2, TBPL1, ASNSD1,
AZI2, CDS2, ZNF148, LLNLF-187D8.1, KLHL11, MIX23P2, VCPIP1, ZNF559, SEC22C, RAB39A, ZMYM5, EVI5, ANGEL2, RAB18, DYRK1A, SARAF, AIFM1P1, POLR2M, LCORL, ZNF93, ZNF23, NPAS3, EML5, FOXP2, KRTAP22-1
